Organism: Mus musculus
Source: Gene Ontology annotations
Aspect: biological process
Evidence codes: IDA direct assay; IEA electronic annotation; IGI genetic interaction; IMP mutant phenotype; ISO sequence orthology; ISS sequence or structural similarity

Genes annotated directly (19):
- Arg2 (arginase type II): involved in, IMP PMID:27214549
- Ddit3 (DNA-damage inducible transcript 3): acts upstream of, ISO
- Foxp3 (forkhead box P3): involved in, IMP PMID:18368049; IEA; ISO
- Ifng (interferon gamma): involved in, ISO
- Il12a (interleukin 12a): involved in, IEA; ISO
- Il12b (interleukin 12b): involved in, IEA; ISO
- Il27ra (interleukin 27 receptor, alpha): involved in, IGI with Ldlr (occurs in T-helper 17 cell; happens during artery morphogenesis) PMID:22927332
- Il36rn (interleukin 36 receptor antagonist): involved in, IEA; ISO
- Nckap1l (NCK associated protein 1 like): involved in, IMP PMID:19015308
- Otud5 (OTU domain containing 5): acts upstream of or within, IGI with Ubr5 (occurs in T-helper 17 cell) PMID:25470037; IMP (occurs in CD8-positive, alpha-beta T cell) PMID:25470037; IMP (occurs in T-helper 17 cell) PMID:25470037; IMP (occurs in induced T-regulatory cell) PMID:25470037
- Parp1 (poly (ADP-ribose) polymerase family, member 1): acts upstream of or within, IMP (occurs in T-helper 17 cell) PMID:25470037; IMP (occurs in induced T-regulatory cell) PMID:25470037
- Prnp (prion protein): involved in, IMP PMID:20145049
- Tgfb1 (transforming growth factor, beta 1): involved in, IDA PMID:18368049
- Tlr2 (toll-like receptor 2): acts upstream of or within, IMP (negatively regulates interleukin-17 production) PMID:16239543
- Tlr4 (toll-like receptor 4): involved in, IMP PMID:18203139; IMP PMID:20051628
- Tnfsf4 (tumor necrosis factor (ligand) superfamily, member 4): involved in, ISS; ISO
- Tusc2 (tumor suppressor 2, mitochondrial calcium regulator): acts upstream of or within, IMP PMID:24042119
- Ubr5 (ubiquitin protein ligase E3 component n-recognin 5): acts upstream of or within, IGI with Otud5 (occurs in T-helper 17 cell) PMID:25470037
- Vsir (V-set immunoregulatory receptor): involved in, ISO

GO term: negative regulation of interleukin-17 production
Any process that stops, prevents, or reduces the frequency, rate, or extent of production of any member of the interleukin-17 family of cytokines.
Identifier: GO:0032700
Synonyms: down regulation of interleukin-17 production; downregulation of interleukin-17 production; negative regulation of Cytotoxic T-lymphocyte-associated antigen 8 secretion; negative regulation of IL-17 production
Parent terms: is a negative regulation of cytokine production; is a regulation of interleukin-17 production
Regulates: negatively regulates interleukin-17 production
